CALCIUM CHANNEL BLOCKER
Homo sapiens, Harmonizome dataset DGIdb Drug Targets 2026

One of a class of drugs that acts by selective inhibition of calcium influx through cell membranes or on the release and binding of calcium in intracellular pools. (Chemical Entities of Biological Interest Ontology, CHEBI_38215)

Link: https://dgidb.org/results?searchType=drug&searchTerms=CALCIUM CHANNEL BLOCKER
Set type: drug
Association: protein-drug associations by data aggregation and curation
Measurement: association by data aggregation

Genes (9):
NUMA1 TANC2 PICALM LEP CACNA1C FGF2 PRL SLC2A4 KCNH2
